GO term: positive regulation of cardiac muscle cell contraction
Species: Homo sapiens
Database: Gene Ontology annotations
Description: Any process that activates or increases the frequency, rate or extent of cardiac muscle cell contraction.
Identifier: GO:0106134
Parent terms: is a regulation of cardiac muscle cell contraction; is a positive regulation of actin filament-based movement
Regulates: positively regulates cardiac muscle cell contraction
Aspect: biological process
Evidence codes: IEA electronic annotation; ISS sequence or structural similarity

Genes annotated directly (2):
- ADRB2 (adrenoceptor beta 2): involved in, ISS; IEA
- ATP2A1 (ATPase sarcoplasmic/endoplasmic reticulum Ca2+ transporting 1): involved in, ISS
